Transcription factor: ZNF549 (zinc finger protein 549)
Species: Homo sapiens
Database: ChEA3 tissue library, adipose
Content: genes co-expressed with the factor in samples of this tissue

Co-expressed genes (300):
ZNF773, ZNF675, ZNF765, ZNF611, MCPH1, GPATCH2L, ZNF470, ZNF529, ZNF141, ZNF347, ZNF708, ZNF605, ZNF264, ZNF587, ZNF701, DPY19L2P2, ZNF555, SCAND2P, AK9, ZNF814, TYW5, WHAMMP3, ZNF737, ZNF780B, LRIG2,
ZNF431, ZNF417, ZNF585B, ZNF667, GOLGA8R, MCM9, SPEF2, ZNF808, ZNF19, ZNF283, EDRF1, DNAL1, ZNF225, MRPS17P1, ZNF519, TTC21B, ZNF623, ZNF440, MAPKAPK5, ZNF714, RP5-1063M23.3, NBPF9, ZSCAN30, OPRD1, SBF2,
CTD-2311M21.2, DFFB, KCNV1, AC156455.2, PLEKHM3, DLEU1, KIAA2012, CAPS2, ZNF486, SLC60A2, ZNF525, BMS1P1, GTF2IP12, HSD17B2, QTRT2, SMIM8, ZNF665, ZNF587B, DENND2C, ZNF674, TCEANC2, ZNF785, ZNF280D, POLR1HASP, C12orf60,
ZNF626, RP11-849H4.2, MTPAP, ZC3H6, EFHC1, DNM1P51, LRRC37A3, ZNF649, PUS7L, VPS13B, SRGAP3, ZNF543, ZNF544, THAP6, NRDE2, GALR1, ZNF774, ODF2L, MDM4, ZNF493, ALG11, USF3, MAGI2, EPC1, LINC00680,
RP11-586D19.1, KCNB1, LRRC57, FRRS1L, TAF1, GIGYF2, CYB5R5, SCAI, SRARP, GADL1, RP11-308D16.2, CTD-2554C21.2, FAM227A, CUBN, CCDC30, CATSPER2, ZNF81, MLH3, ZNF660, ZNF670-ZNF695, RP11-1023L17.1, CHMP1B2P, ZSCAN25, INO80D, ZNF134,
BDP1, GLB1L3, CROCCP3, RP11-551L14.4, ANKRD36BP2, GOLGA2P11, KMT2A, ZNF776, FBXL20, ZNF791, SMAD2, ZNF595, GABPB2, DET1, BAZ2B, ZNF790, CTD-2245F17.3, SCG3, TPTE2P2, ZNF41, MPV17L, MTAP, RP11-33B1.1, SFT2D2, ZKSCAN3,
CYP4F8, FAM47E, NSD3, NPAT, MTRFR, ZNF136, AKR1B15, ALPK1, CFAP251, ABI2, ANKRD36B, AGO3, KAT6B, DDHD1, TEX9, AVL9, RP11-124L9.2, CCDC125, ALMS1, MIA3, ZNF292, ZNF621, PDE6A, LRRC37A4P, L3MBTL1,
PGM5P2, METTL21EP, ZNF385C, RPAIN, RP11-10O17.1, IGFL4, BX004987.1, ZNF208, PEAK1, CYB5R4, ATP10B, KIAA0586, IQANK1, ZNF713, HELB, PPIP5K2, ZNF619, ZFP14, ZNF567, UNC80, SVOP, REL, NCBP3, CECR7, SLFN12L,
TCAF2, GMEB1, CCDC148, RBM28, PPP2R2B, NIN, SCIMP, RAD9B, ZNF429, IYD, ABCC9, GOLGB1, OLA1P3, PCM1, SLC30A4, CLASP2, EYS, PRKX, CEP152, SLC28A2, LASP1NB, PFN1P2, RPAP2, MYLK3, POLK,
TSEN2, CATSPERB, RP11-646I6.3, NBPF1, ARHGEF9, TTF2, TNFRSF9, ZNF562, KIF27, CCDC90B, MLLT10, HYKK, ZNF552, TFPI, PRDM5, DYNAP, EPB41L4A, INTU, NMNAT1, C4BPB, ANXA13, TBC1D32, PCBD2, PXYLP1, TOGARAM1,
LRRC37B, RDH16, DICER1, ZNF490, ZBTB35, AC007040.11, PEX26, OR7D2, SEPTIN7P2, GABRG3, FER1L5, B4GALNT2, AL023806.1, LONP2, TIMM23B, BTBD7, ZNF677, KANSL1L, ZNF782, GOSR1, NHSL2, SHISAL2A, DNAI4, SKINT1L, SLC35E3,
ZNF780A, SYNRG, SPDYE5, AC008072.1, TPH2, DIP2C-AS1, MCF2L2, CPLANE1, TMEM236, POTEC, HMBOX1, TET1, SPINK9, MYOM3, ADGRF1, TMEM161B, BCAS4, GCC2, USP31, ZNF891, CDK12, ZNF154, ZMYM4, MBD5, MAP3K13
